Organism: Homo sapiens
Source: Human Phenotype Ontology gene annotations

Genes with this phenotype in their diseases (1):
- DLX4 (distal-less homeobox 4): orofacial cleft 15 (OMIM:616788, 1/2)

Phenotype: Hyponasal speech
Hyponasal speech is when there is an abnormally reduced nasal airflow during speech often in a setting of nasal obstruction or congestion.
Identifier: HP:0100271
Parent terms: is a Abnormality of the voice
